microRNA: mmu-miR-7074-5p
Species: Mus musculus
Database: DIANA-TarBase v9

Targets supported by HITS-CLIP (15):
Grwd1, Trp53inp1, Tubb5, Rest, Bmpr1a, Rad18, Afg3l2, Zfp217, Mob4, Zmiz1, Cct6a, Xpr1, Smc3, Dennd1b, Psmc1
